L-glutamate import
Macaca mulatta, Gene Ontology annotations

The directed movement of L-glutamate, the L-enantiomer of the anion of 2-aminopentanedioic acid, into a cell or organelle.

Identifier: GO:0051938
Synonyms: L-glutamate uptake
Parent terms: is a dicarboxylic acid transport; is a acidic amino acid transport; is a L-amino acid transport
Child terms with annotated genes: L-glutamate transmembrane transport (19)
Aspect: biological process
Evidence codes: IEA electronic annotation

Genes annotated directly: involved in, IEA (4):
SLC17A6 SLC1A1 SLC1A3 VPS54

Further genes annotated to more specific terms (16):
SLC25A22 SLC7A11 SLC17A8 SLC1A6 SLC25A12 SLC25A18 SLC3A1 TTYH3 TTYH1 SLC17A7 SLC1A2 TTYH2 SLC1A7 SLC25A13 SLC1A4 SLC1A5
